137 min post first-cleavage Ce
Caenorhabditis elegans, WormBase development annotations

The time period encompassing the 137th minute post first cleavage at 20 Centigrade with respect to Sulston's lineage tree.

Identifier: WBls:0000248
Parent terms: is a occurrent; is a C. elegans life stage occurring during gastrulation; part of gastrulating embryo Ce

Genes expressed at this stage: WBPaper00040986 (62):
alr-1, aptf-4, attf-2, B0310.2, cdc-5L, ceh-21, ceh-32, ceh-36, ceh-43, cnd-1, cwn-1, die-1, dve-1, egl-27, elt-7, end-3, eor-1, F16B12.6, F38C2.7, fkh-4, glp-1, his-72, hlh-1, hlh-26, hmg-1.2,
hmg-11, hnd-1, hsp-3, isw-1, lin-13, lin-39, lir-2, lsy-27, med-2, mep-1, mir-57, mml-1, moe-3, nhr-2, nhr-25, nhr-57, pal-1, pes-1, pha-4, ref-1, sdc-2, sdz-28, sdz-38, sea-1, skr-8,
sma-9, swsn-7, T22C8.3, tbx-11, tbx-35, tbx-37, tbx-38, tbx-8, tlp-1, tps-2, unc-130, ZK185.1
